Organism: Homo sapiens
Source: GTRD 20.06 (part 1 of 6)
Method: at least one ChIP-seq meta-cluster of the factor in the promoter, -1000 to +100 bp from the transcription start site

Bound genes (17023):
A1BG, A1BG-AS1, AAAS, AACS, AADAT, AAK1, AAMDC, AAMP, AANAT, AAR2, AARS1, AARS2, AARSD1, AASDH, AASDHPPT, AASS, AATBC, AATF, ABAT, ABCA10, ABCA11P, ABCA15P, ABCA17P, ABCA2, ABCA3,
ABCA4, ABCA5, ABCA7, ABCA8, ABCB10, ABCB4, ABCB6, ABCB8, ABCB9, ABCC1, ABCC10, ABCC12, ABCC13, ABCC3, ABCC4, ABCC5, ABCC5-AS1, ABCD1, ABCD3, ABCD4, ABCE1, ABCF1, ABCF2, ABCF3, ABCG1,
ABCG2, ABHD1, ABHD10, ABHD11, ABHD12, ABHD13, ABHD14A, ABHD14A-ACY1, ABHD14B, ABHD15, ABHD16A, ABHD17A, ABHD17B, ABHD17C, ABHD18, ABHD2, ABHD3, ABHD4, ABHD5, ABHD6, ABHD8, ABI1, ABI2, ABI3, ABITRAM,
ABL2, ABLIM1, ABLIM2, ABLIM3, ABO, ABR, ABRAXAS1, ABRAXAS2, ABT1, ABTB1, ABTB2, AC000035.1, AC001226.1, AC002310.2, AC002310.4, AC002456.1, AC002470.1, AC002480.4, AC003101.2, AC003102.1, AC003991.1, AC004147.1, AC004156.1, AC004233.1, AC004233.2,
AC004233.3, AC004471.1, AC004637.1, AC004702.1, AC004771.3, AC004771.4, AC004803.1, AC004825.2, AC004832.4, AC004839.2, AC004895.1, AC004908.2, AC004917.1, AC005154.4, AC005229.4, AC005256.1, AC005280.1, AC005288.1, AC005291.2, AC005332.1, AC005332.4, AC005342.1, AC005342.2, AC005486.1, AC005519.1,
AC005523.1, AC005540.1, AC005606.2, AC005614.1, AC005625.1, AC005696.1, AC005753.1, AC005759.1, AC005774.2, AC005779.2, AC005785.1, AC005786.2, AC005828.3, AC005908.2, AC005920.1, AC005972.1, AC005972.3, AC006116.9, AC006157.1, AC006238.1, AC006299.1, AC006435.1, AC006449.6, AC006483.2, AC006504.7,
AC006960.3, AC006974.2, AC007014.1, AC007029.1, AC007250.1, AC007283.1, AC007389.5, AC007405.2, AC007405.3, AC007601.2, AC007637.1, AC007663.3, AC007686.3, AC007728.3, AC007834.1, AC007861.2, AC007881.3, AC007950.2, AC008280.3, AC008403.3, AC008406.3, AC008429.3, AC008438.2, AC008443.3, AC008443.4,
AC008522.1, AC008572.1, AC008608.2, AC008622.2, AC008641.1, AC008667.4, AC008686.1, AC008734.2, AC008735.2, AC008738.1, AC008738.2, AC008750.5, AC008763.1, AC008764.6, AC008825.1, AC008840.1, AC008875.1, AC008897.2, AC008972.1, AC009061.1, AC009086.2, AC009093.2, AC009093.4, AC009097.4, AC009118.2,
AC009126.1, AC009127.1, AC009133.2, AC009133.4, AC009139.1, AC009163.7, AC009309.1, AC009320.1, AC009403.2, AC009509.2, AC009560.1, AC009570.1, AC009686.1, AC009720.1, AC009779.5, AC009812.1, AC009961.1, AC010163.1, AC010198.1, AC010201.1, AC010205.1, AC010271.2, AC010319.3, AC010319.5, AC010327.5,
AC010333.1, AC010333.3, AC010336.1, AC010336.3, AC010487.3, AC010504.1, AC010595.1, AC010624.2, AC010654.1, AC010719.1, AC010735.2, AC010745.3, AC010761.2, AC010761.5, AC010761.6, AC010894.3, AC010913.1, AC010976.1, AC010997.3, AC010997.5, AC011374.1, AC011445.1, AC011445.2, AC011450.1, AC011466.1,
AC011468.5, AC011479.3, AC011498.1, AC011509.2, AC011731.1, AC011815.1, AC012065.1, AC012150.1, AC012184.1, AC012306.2, AC012313.7, AC012313.9, AC012358.3, AC012414.5, AC012456.2, AC012464.3, AC012485.1, AC012506.2, AC012531.1, AC012564.1, AC012615.1, AC012615.4, AC012615.5, AC013394.1, AC013403.2,
AC013472.2, AC013549.3, AC013565.3, AC013726.1, AC015631.1, AC015712.1, AC015795.1, AC015802.1, AC015802.4, AC015813.1, AC015813.4, AC015849.2, AC015871.4, AC015911.2, AC015912.3, AC015967.1, AC016027.1, AC016257.1, AC016700.3, AC016738.1, AC016773.1, AC016831.1, AC017083.1, AC017100.1, AC017104.3,
AC018521.4, AC018558.1, AC018653.1, AC018653.3, AC018761.2, AC018926.2, AC019131.1, AC019211.1, AC019254.1, AC019254.2, AC019349.1, AC020659.2, AC020765.2, AC020910.5, AC020922.4, AC020978.4, AC020978.5, AC021016.3, AC021188.1, AC021422.1, AC021491.1, AC021549.1, AC021678.2, AC022007.1, AC022098.2,
AC022098.4, AC022146.2, AC022154.1, AC022182.1, AC022364.1, AC022400.4, AC022509.4, AC022558.2, AC022613.2, AC022784.3, AC022784.6, AC022916.1, AC023347.1, AC023509.3, AC023790.2, AC023824.1, AC024267.6, AC024560.1, AC024575.1, AC024651.2, AC025048.1, AC025165.5, AC025262.1, AC025287.2, AC025437.4,
AC025442.1, AC025766.1, AC026124.2, AC026191.1, AC026202.2, AC026202.3, AC026401.2, AC026458.2, AC026471.1, AC026471.4, AC026471.5, AC026691.1, AC026765.2, AC026770.1, AC026803.2, AC027031.2, AC027307.1, AC027644.3, AC027682.6, AC027801.3, AC034102.3, AC034102.6, AC040904.1, AC040914.1, AC044849.1,
AC048341.2, AC051619.6, AC051619.8, AC051649.1, AC053503.5, AC055716.3, AC063962.1, AC063976.1, AC064801.1, AC064807.3, AC064836.3, AC067750.1, AC067930.1, AC068025.1, AC068205.1, AC068205.2, AC068385.1, AC068389.2, AC068418.1, AC068473.5, AC068580.1, AC068675.1, AC068724.1, AC068790.3, AC068790.6,
AC068831.6, AC069148.1, AC069185.1, AC069213.1, AC073046.1, AC073050.1, AC073263.2, AC073288.2, AC073314.1, AC073389.1, AC073508.3, AC073655.1, AC073842.2, AC073896.4, AC073957.1, AC073957.2, AC074029.3, AC074032.1, AC074044.1, AC074050.2, AC074099.1, AC074286.1, AC078778.1, AC078846.1, AC078850.2,
AC078852.2, AC078880.1, AC078880.4, AC078929.1, AC079174.1, AC079305.1, AC079305.3, AC079313.2, AC079447.1, AC079760.1, AC079801.1, AC079949.1, AC080013.5, AC080129.1, AC083843.2, AC083862.2, AC083880.1, AC084018.1, AC084018.2, AC084036.1, AC084125.1, AC084211.1, AC084398.2, AC084809.1, AC084864.1,
AC084871.1, AC087190.2, AC087222.1, AC087239.1, AC087280.2, AC087289.2, AC087388.1, AC087392.5, AC087521.1, AC087521.3, AC087623.2, AC087752.3, AC090023.2, AC090115.1, AC090360.1, AC090527.3, AC090559.2, AC090589.2, AC090607.5, AC090630.1, AC090826.2, AC090844.2, AC090912.1, AC090983.1, AC091045.1,
AC091062.1, AC091133.3, AC091212.1, AC091271.1, AC091564.2, AC091564.6, AC091736.1, AC091965.1, AC092067.1, AC092068.1, AC092117.1, AC092119.2, AC092119.3, AC092143.2, AC092171.4, AC092279.1, AC092468.1, AC092634.4, AC092675.1, AC092720.1, AC092807.3, AC092916.1, AC092944.1, AC093248.1, AC093249.2,
AC093424.1, AC093484.2, AC093503.1, AC093512.1, AC093523.1, AC093766.1, AC093904.1, AC093911.1, AC093916.1, AC096920.1, AC096992.2, AC098850.2, AC098934.4, AC099343.2, AC099508.1, AC099518.6, AC099524.1, AC099541.1, AC099681.2, AC099684.3, AC099811.5, AC100778.2, AC100778.3, AC100791.1, AC100793.2,
AC100830.2, AC100835.1, AC103564.1, AC103702.1, AC103724.3, AC103808.3, AC103876.1, AC103925.1, AC103952.1, AC104123.1, AC104187.1, AC104389.2, AC104389.5, AC104506.1, AC104534.1, AC104564.3, AC104564.4, AC104564.5, AC104662.2, AC105020.6, AC105137.2, AC105206.1, AC105415.1, AC105935.1, AC106028.2,
AC106028.5, AC106874.1, AC107294.1, AC108002.1, AC108134.2, AC108134.3, AC108868.2, AC110285.5, AC110285.6, AC110769.2, AC112219.2, AC112236.2, AC112484.1, AC112721.2, AC112907.3, AC113189.1, AC114271.1, AC114488.3, AC114489.1, AC114730.1, AC114803.1, AC114956.1, AC114956.3, AC116021.1, AC116036.2,
AC116351.2, AC117386.2, AC117394.2, AC117498.1, AC117500.3, AC118344.1, AC118553.1, AC118754.2, AC119427.1, AC120024.1, AC120498.9, AC121338.1, AC121757.1, AC121761.2, AC122688.2, AC123595.2, AC123912.2, AC124067.1, AC124067.2, AC124276.1, AC125494.1, AC125494.2, AC125603.1, AC125603.3, AC125613.1,
AC126175.2, AC126696.1, AC126763.1, AC127002.2, AC127024.2, AC127496.5, AC127526.1, AC128687.2, AC130343.2, AC131212.1, AC131235.3, AC131934.1, AC132872.1, AC133550.3, AC133552.5, AC133919.1, AC133919.2, AC134043.2, AC134349.1, AC134682.1, AC134772.1, AC135048.3, AC135050.5, AC135166.1, AC135178.4,
AC135279.4, AC135782.3, AC136475.3, AC136475.5, AC136475.7, AC136698.1, AC137590.2, AC138393.3, AC138466.1, AC138512.1, AC138932.2, AC139493.2, AC139530.1, AC140725.1, AC142472.1, AC144831.1, AC145124.1, AC145207.2, AC145285.2, AC145285.3, AC145285.6, AC147067.1, AC211476.2, AC231533.1, AC233280.1,
AC233992.1, AC233992.3, AC239799.1, AC242426.2, AC242426.3, AC242842.1, AC243571.2, AC243585.2, AC243829.1, AC243960.1, AC243967.3, AC244453.2, AC245014.3, AC245052.1, AC245052.7, AC245884.8, AC254629.1, AC254633.1, ACAA1, ACAA2, ACACA, ACACB, ACAD10, ACAD8, ACAD9,
ACADM, ACADS, ACADSB, ACADVL, ACAP1, ACAP2, ACAP3, ACAT1, ACAT2, ACBD3, ACBD4, ACBD5, ACBD7, ACCS, ACD, ACE, ACER2, ACER3, ACHE, ACIN1, ACKR1, ACKR2, ACKR3, ACLY, ACO1,
ACO2, ACOT11, ACOT13, ACOT7, ACOT8, ACOX1, ACOX3, ACOXL, ACP1, ACP2, ACP5, ACP6, ACRBP, ACSBG2, ACSF2, ACSF3, ACSL1, ACSL3, ACSL4, ACSL6, ACSM1, ACSM2A, ACSM3, ACSS2, ACTA1,
ACTA2, ACTB, ACTG1, ACTG1P25, ACTG2, ACTL10, ACTL6A, ACTL6B, ACTMAP, ACTN1, ACTN1-DT, ACTN2, ACTN3, ACTN4, ACTR10, ACTR1A, ACTR1B, ACTR2, ACTR3, ACTR3B, ACTR3C, ACTR5, ACTR6, ACTR8, ACVR1,
ACVR1B, ACVR1C, ACVR2A, ACVR2B, ACVR2B-AS1, ACVRL1, ACY1, ACY3, ACYP1, ACYP2, AD000671.3, ADA, ADAM10, ADAM11, ADAM15, ADAM17, ADAM19, ADAM22, ADAM9, ADAMTS10, ADAMTS14, ADAMTS2, ADAMTS3, ADAMTS6, ADAMTS7,
ADAMTS7P4, ADAMTSL4, ADAMTSL5, ADAP1, ADAP2, ADAR, ADARB1, ADAT1, ADAT2, ADAT3, ADCK2, ADCK5, ADCY3, ADCY6, ADCY6-DT, ADCY7, ADCY9, ADD1, ADD2, ADD3, ADD3-AS1, ADGB, ADGB-DT, ADGRA2, ADGRB2,
ADGRB3, ADGRD1, ADGRE2, ADGRE3, ADGRE5, ADGRF3, ADGRG1, ADGRG3, ADGRG6, ADGRG7, ADGRL1, ADGRL1-AS1, ADGRV1, ADH5, ADHFE1, ADI1, ADIPOR1, ADIPOR2, ADISSP, ADK, ADM, ADM2, ADNP, ADNP-AS1, ADNP2,
ADO, ADORA1, ADORA2A, ADORA2B, ADORA3, ADPGK, ADPRH, ADPRHL1, ADPRS, ADRA1B, ADRA1D, ADRB1, ADRM1, ADSL, ADSS1, ADTRP, AEBP2, AEN, AF064860.1, AF067845.5, AF111167.1, AF111169.2, AF111169.3, AF129075.2, AF129408.1,
AF131215.7, AF213884.3, AF241728.1, AFAP1, AFDN, AFF1, AFF4, AFF4-DT, AFG1L, AFG2A, AFG2B, AFG3L2, AFMID, AFP, AFTPH, AGA, AGAP1, AGAP2, AGAP3, AGAP4, AGBL2, AGBL3, AGBL4-AS1, AGBL5, AGBL5-AS1,
AGER, AGFG1, AGFG2, AGGF1, AGK, AGK-DT, AGL, AGO1, AGO2, AGO3, AGO4, AGPAT1, AGPAT2, AGPAT3, AGPAT4, AGPAT5, AGPS, AGPS-DT, AGR2, AGRN, AGTPBP1, AHCTF1, AHCY, AHCYL1, AHCYL2,
AHDC1, AHI1, AHI1-DT, AHNAK, AHNAK2, AHR, AHRR, AHSA1, AHSA2P, AIF1, AIF1L, AIFM1, AIFM2, AIFM3, AIG1, AIM2, AIMP1, AIMP2, AIP, AIRIM, AJUBA, AK1, AK2, AK3, AK4,
AK5, AK6, AK7, AK8, AK9, AKAIN1, AKAP1, AKAP1-DT, AKAP10, AKAP11, AKAP12, AKAP13, AKAP17A, AKAP19, AKAP2, AKAP3, AKAP5, AKAP6, AKAP7, AKAP8, AKAP8L, AKAP9, AKIP1, AKIRIN1, AKIRIN2,
AKNA, AKNAD1, AKR1A1, AKR1C1, AKR1D1, AKR7A2, AKT1, AKT1S1, AKT2, AKT3, AKTIP, AL008635.1, AL008718.2, AL009181.1, AL020996.1, AL020997.2, AL021878.2, AL022157.1, AL022313.2, AL022322.1, AL022724.2, AL023803.3, AL023806.1, AL023881.1, AL031123.2,
AL031432.3, AL031665.2, AL031848.2, AL033379.1, AL033504.1, AL033528.2, AL034349.1, AL034376.2, AL034428.1, AL034548.1, AL035420.1, AL035420.3, AL035427.1, AL035458.2, AL049597.2, AL049780.2, AL049796.1, AL078587.1, AL080276.2, AL096869.3, AL109811.4, AL109945.1, AL117335.1, AL117379.1, AL118558.3,
AL121759.2, AL121761.1, AL121790.2, AL121820.2, AL121906.1, AL121944.1, AL121987.1, AL132801.1, AL132857.1, AL133343.1, AL133372.2, AL133396.2, AL133467.2, AL133551.1, AL135905.1, AL136131.2, AL136301.1, AL136361.1, AL137009.1, AL137060.3, AL137802.2, AL137856.1, AL138762.1, AL138831.1, AL138831.2,
AL138895.1, AL138995.1, AL139035.1, AL139099.1, AL139099.4, AL139142.1, AL139246.5, AL139286.2, AL139288.1, AL139384.2, AL139412.1, AL139420.2, AL139424.1, AL139807.1, AL157400.5, AL157813.1, AL157888.1, AL157904.1, AL158055.1, AL158151.3, AL158211.3, AL158835.2, AL158847.1, AL160006.1, AL160291.1,
AL160313.1, AL161668.1, AL161669.3, AL161729.1, AL161756.1, AL161772.1, AL161785.3, AL161937.1, AL162171.1, AL162231.2, AL162258.2, AL162311.3, AL162386.2, AL162412.1, AL162591.2, AL162595.2, AL353708.1, AL353708.3, AL353771.1, AL353801.3, AL353803.2, AL353803.4, AL354811.1, AL354892.1, AL354919.1,
AL354919.2, AL355001.2, AL355075.3, AL355112.1, AL355297.2, AL355803.1, AL355810.1, AL355994.3, AL356017.1, AL356414.1, AL356441.1, AL356488.2, AL356652.1, AL356859.1, AL357033.3, AL357078.1, AL357140.2, AL357314.1, AL357793.1, AL358072.1, AL358472.4, AL358473.1, AL358613.2, AL358790.1, AL358933.1,
AL359182.1, AL359258.2, AL359636.1, AL359710.1, AL359711.2, AL359878.1, AL359915.1, AL360012.1, AL360181.1, AL360182.2, AL360268.1, AL365181.3, AL365295.1, AL365436.2, AL390066.1, AL390195.1, AL391069.3, AL392046.1, AL392086.1, AL442128.2, AL445645.1, AL449266.1, AL449423.1, AL450344.3, AL450468.2,
AL450992.1, AL451042.1, AL451085.1, AL499627.1, AL512380.1, AL512408.1, AL512598.1, AL512604.3, AL512625.2, AL513320.1, AL583722.1, AL583722.2, AL589739.1, AL590068.1, AL590385.1, AL590714.1, AL590787.1, AL591222.1, AL591845.1, AL592071.1, AL592146.1, AL592295.4, AL592431.1, AL592431.2, AL596094.1,
AL596244.1, AL603832.1, AL606468.1, AL627171.1, AL645608.1, AL645608.2, AL645608.7, AL645608.8, AL645924.1, AL645939.4, AL645941.1, AL645941.3, AL662844.4, AL662884.1, AL663074.1, AL672277.1, AL691403.2, AL691432.2, AL731577.1, AL731577.2, AL732314.6, ALAD, ALAS1, ALAS2, ALB,
ALDH16A1, ALDH18A1, ALDH1A2, ALDH1A3-AS1, ALDH1B1, ALDH1L1, ALDH1L2, ALDH2, ALDH3A2, ALDH3B1, ALDH3B2, ALDH4A1, ALDH5A1, ALDH6A1, ALDH9A1, ALDOA, ALDOC, ALG1, ALG10, ALG10B, ALG11, ALG12, ALG13, ALG1L10P, ALG2,
ALG3, ALG5, ALG6, ALG8, ALG9, ALK, ALKBH2, ALKBH3, ALKBH3-AS1, ALKBH4, ALKBH5, ALKBH6, ALKBH7, ALMS1, ALOX12B, ALOX15, ALOX5, ALOXE3, ALPK1, ALPL, ALS2, ALS2CL, ALX4, ALYREF, AMACR,
AMBRA1, AMD1, AMDHD1, AMDHD2, AMER1, AMER3, AMFR, AMHR2, AMIGO1, AMIGO2, AMMECR1, AMMECR1L, AMN1, AMN1-AS1, AMOT, AMOTL1, AMPD2, AMPD3, AMZ2, AMZ2P1, ANAPC1, ANAPC10, ANAPC11, ANAPC13, ANAPC15,
ANAPC16, ANAPC2, ANAPC4, ANAPC5, ANAPC7, ANG, ANGEL1, ANGEL2, ANGPT1, ANGPTL2, ANGPTL6, ANK1, ANK3, ANKEF1, ANKFY1, ANKH, ANKHD1, ANKHD1-DT, ANKHD1-EIF4EBP3, ANKIB1, ANKLE2, ANKMY1, ANKMY2, ANKRD10, ANKRD11,
ANKRD11-AS2, ANKRD12, ANKRD13A, ANKRD13B, ANKRD13C, ANKRD13C-DT, ANKRD13D, ANKRD16, ANKRD17, ANKRD17-DT, ANKRD2, ANKRD20A11P, ANKRD23, ANKRD24, ANKRD27, ANKRD28, ANKRD33, ANKRD33B, ANKRD34A, ANKRD34C-AS1, ANKRD35, ANKRD36, ANKRD36B, ANKRD36C, ANKRD37,
ANKRD39, ANKRD40, ANKRD40CL, ANKRD42, ANKRD42-DT, ANKRD44, ANKRD46, ANKRD50, ANKRD52, ANKRD54, ANKRD6, ANKRD60, ANKRD62, ANKRD63, ANKRD9, ANKS1A, ANKS1B, ANKS3, ANKS6, ANKUB1, ANKZF1, ANLN, ANO10, ANO6, ANO7,
ANO8, ANO9, ANP32A, ANP32B, ANP32E, ANPEP, ANTKMT, ANTXR1, ANTXR2, ANXA11, ANXA2, ANXA2R, ANXA2R-AS1, ANXA4, ANXA5, ANXA6, ANXA7, ANXA9, AOAH, AOPEP, AP000347.2, AP000350.5, AP000355.1, AP000365.1, AP000474.1,
AP000547.3, AP000640.1, AP000692.2, AP000721.2, AP000757.2, AP000769.2, AP000777.1, AP000781.1, AP000821.1, AP000892.1, AP000894.4, AP000911.1, AP000936.1, AP000944.1, AP001062.2, AP001099.1, AP001107.2, AP001107.3, AP001107.5, AP001160.2, AP001160.3, AP001178.1, AP001180.2, AP001267.1, AP001267.2,
AP001267.4, AP001269.4, AP001363.2, AP001412.1, AP001432.1, AP001437.1, AP001453.1, AP001619.1, AP001625.2, AP001893.3, AP001972.4, AP002433.1, AP002478.2, AP002770.1, AP003064.1, AP003064.2, AP003119.3, AP003174.1, AP003385.3, AP003392.4, AP003419.2, AP003419.3, AP003555.1, AP003555.2, AP004609.1,
AP004609.3, AP005137.2, AP005262.2, AP005264.1, AP005273.1, AP005329.3, AP005432.2, AP006287.2, AP006547.1, AP006621.1, AP1AR, AP1B1, AP1G1, AP1G2, AP1M1, AP1S1, AP1S2, AP1S3, AP2A1, AP2A2, AP2B1, AP2M1, AP2S1, AP3B1, AP3B2,
AP3D1, AP3M1, AP3M2, AP3S1, AP3S2, AP4B1, AP4E1, AP4M1, AP4S1, AP5B1, AP5M1, AP5S1, AP5Z1, APAF1, APBA1, APBA2, APBA3, APBB1, APBB2, APBB3, APC, APC2, APCDD1L, APCDD1L-DT, APEH,
APEX1, APEX2, APH1A, APH1B, API5, APIP, APLF, APLN, APLNR, APLP1, APLP2, APMAP, APOBEC3B, APOBEC3C, APOBEC3D, APOBEC3F, APOBEC3G, APOBR, APOC1, APOC1P1, APOC3, APOC4, APOE, APOL1, APOL2,
APOL4, APOLD1, APOO, APOOL, APP, APP-DT, APPBP2, APPL1, APPL2, APRT, APTR, APTX, AQP1, AQP10, AQP2, AQP3, AQP6, AQP7, AQP8, AQR, ARAF, ARAP1, ARAP3, ARB2A, ARC,
ARCN1, AREG, AREL1, ARF1, ARF3, ARF4, ARF5, ARF6, ARFGAP1, ARFGAP2, ARFGEF1, ARFGEF1-DT, ARFGEF2, ARFGEF3, ARFIP1, ARFIP2, ARFRP1, ARG2, ARGLU1, ARHGAP1, ARHGAP10, ARHGAP11A, ARHGAP11B-DT, ARHGAP12, ARHGAP15,
ARHGAP17, ARHGAP18, ARHGAP19, ARHGAP19-SLIT1, ARHGAP21, ARHGAP22, ARHGAP23, ARHGAP24, ARHGAP25, ARHGAP26, ARHGAP27, ARHGAP28, ARHGAP29-AS1, ARHGAP31-AS1, ARHGAP32, ARHGAP33, ARHGAP4, ARHGAP40, ARHGAP42, ARHGAP45, ARHGAP5, ARHGAP8, ARHGAP9, ARHGDIA, ARHGEF1,
ARHGEF10, ARHGEF11, ARHGEF12, ARHGEF15, ARHGEF17, ARHGEF18, ARHGEF19, ARHGEF2, ARHGEF2-AS2, ARHGEF25, ARHGEF28, ARHGEF3, ARHGEF37, ARHGEF39, ARHGEF40, ARHGEF6, ARHGEF7, ARID1A, ARID1B, ARID2, ARID3A, ARID3B, ARID3C, ARID4A, ARID4B,
ARID5A, ARID5B, ARIH1, ARIH2, ARK2N, ARL1, ARL11, ARL14EP, ARL15, ARL16, ARL17A, ARL17B, ARL2, ARL2-SNX15, ARL2BP, ARL3, ARL4A, ARL4C, ARL4D, ARL5A, ARL5AP3, ARL5B, ARL6IP1, ARL6IP4, ARL6IP5,
ARL6IP6, ARL8A, ARL8B, ARMC10, ARMC12, ARMC2, ARMC5, ARMC6, ARMC7, ARMC8, ARMC9, ARMCX2, ARMCX3, ARMCX4, ARMCX5, ARMCX5-GPRASP2, ARMCX6, ARMH1, ARMH3, ARMH4, ARNT, ARPC1A, ARPC1B, ARPC2, ARPC3,
ARPC4, ARPC4-TTLL3, ARPC5, ARPC5L, ARPP19, ARRB1, ARRB2, ARRDC1, ARRDC1-AS1, ARRDC2, ARRDC3, ARRDC3-AS1, ARRDC4, ARSA, ARSB, ARSG, ARSK, ART4, ART5, ARV1, ARVCF, ARX, ASAH1, ASAH2B, ASAP2,
ASAP3, ASB1, ASB10, ASB13, ASB15-AS1, ASB16-AS1, ASB6, ASB7, ASB8, ASB9, ASCC1, ASCC2, ASCC3, ASF1A, ASF1B, ASGR1, ASH1L, ASH1L-AS1, ASH2L, ASIC1, ASIC4, ASL, ASNS, ASNSD1, ASPG,
ASPH, ASPHD1, ASPHD2, ASPM, ASPNAT, ASPSCR1, ASS1, ASTE1, ASTL, ASTN2, ASXL1, ASXL2, ATAD1, ATAD2, ATAD2B, ATAD3A, ATAD3B, ATAD5, ATCAY, ATE1, ATF1, ATF2, ATF3, ATF4, ATF5,
ATF6, ATF6-DT, ATF6B, ATF7, ATF7-NPFF, ATF7IP, ATF7IP2, ATG10, ATG101, ATG12, ATG13, ATG14, ATG16L1, ATG16L2, ATG2A, ATG2B, ATG3, ATG4A, ATG4B, ATG4C, ATG4D, ATG5, ATG7, ATG9A, ATIC,
ATL1, ATL2, ATL3, ATM, ATMIN, ATN1, ATOH8, ATOSA, ATOSB, ATOX1, ATP10D, ATP11A, ATP11B, ATP11C, ATP13A1, ATP13A2, ATP13A3, ATP13A4, ATP1A1, ATP1A1-AS1, ATP1A3, ATP1B1, ATP1B2, ATP1B3, ATP23,
ATP2A1-AS1, ATP2A2, ATP2A3, ATP2B1, ATP2B4, ATP2C1, ATP4A, ATP5F1A, ATP5F1B, ATP5F1C, ATP5F1D, ATP5F1E, ATP5IF1, ATP5MC1, ATP5MC2, ATP5MC3, ATP5ME, ATP5MF, ATP5MF-PTCD1, ATP5MFP1, ATP5MG, ATP5MJ, ATP5MK, ATP5PB, ATP5PD,
ATP5PF, ATP5PO, ATP6AP1, ATP6AP1-DT, ATP6AP2, ATP6V0A1, ATP6V0A2, ATP6V0B, ATP6V0C, ATP6V0CP3, ATP6V0D1, ATP6V0D1-DT, ATP6V0E1, ATP6V1A, ATP6V1B2, ATP6V1C1, ATP6V1D, ATP6V1E1, ATP6V1E2, ATP6V1F, ATP6V1FP1, ATP6V1G1, ATP6V1G2, ATP6V1G2-DDX39B, ATP6V1H,
ATP7A, ATP7B, ATP8A1, ATP8B1, ATP8B1-AS1, ATP8B2, ATP8B3, ATP8B4, ATP9B, ATPAF1, ATPAF2, ATPSCKMT, ATR, ATRAID, ATRN, ATRX, ATXN1, ATXN10, ATXN1L, ATXN2, ATXN2-AS, ATXN2L, ATXN3, ATXN7, ATXN7L1,
ATXN7L2, ATXN7L3, ATXN7L3-AS1, ATXN7L3B, AUH, AUNIP, AUP1, AURKA, AURKAIP1, AURKC, AUTS2, AVIL, AVL9, AVPI1, AVPR2, AXDND1, AXIN1, AXIN2, AXL, AZI2, AZIN1, AZIN2, B2M, B3GALNT2, B3GALT1-AS1,
B3GALT6, B3GALT9, B3GAT3, B3GLCT, B3GNT2, B3GNT3, B3GNT4, B3GNT5, B3GNT6, B3GNT8, B4GALNT4, B4GALT1, B4GALT2, B4GALT3, B4GALT4, B4GALT5, B4GALT6, B4GALT7, B4GAT1, B4GAT1-DT, B9D1, B9D2, BAALC, BABAM1, BABAM2,
BACC1, BACE2, BACH2, BAD, BAG1, BAG2, BAG3, BAG4, BAG5, BAG6, BAHCC1, BAHD1, BAIAP2, BAIAP2-DT, BAIAP2L1, BAIAP2L2, BAIAP3, BAK1, BAMBI, BANF1, BANP, BAP1, BARD1, BARHL1, BATF2,
BATF3, BAX, BAZ1A, BAZ1A-AS1, BAZ1B, BAZ2A, BAZ2B, BAZ2B-AS1, BBC3, BBIP1, BBLN, BBOF1, BBS1, BBS10, BBS12, BBS2, BBS4, BBS7, BBS7-DT, BBS9, BBX, BCAM, BCAN-AS2, BCAP29, BCAP31,
BCAR1, BCAR3, BCAS2, BCAS3, BCAS4, BCAT1, BCAT2, BCDIN3D-AS1, BCKDHA, BCKDHB, BCKDK, BCL10, BCL11A, BCL11B, BCL2, BCL2L1, BCL2L11, BCL2L12, BCL2L13, BCL2L2, BCL2L2-PABPN1, BCL3, BCL6, BCL6B, BCL7A,
BCL7B, BCL7C, BCL9, BCL9L, BCLAF1, BCOR, BCORL1, BCR, BCRP2, BCRP3, BCRP7, BCRP8, BCS1L, BDH1, BDH2, BDNF, BDNF-AS, BDP1, BEAN1, BECN1, BEGAIN, BEND3, BEND6, BEND7, BEST1,
BET1, BET1L, BEX2, BEX4, BFAR, BFSP1, BFSP2-AS1, BHLHE40, BHLHE40-AS1, BHLHE41, BICD1, BICD1-AS1, BICD2, BICDL1, BICRA, BICRA-AS2, BICRAL, BID, BIK, BIN1, BIN3, BIRC2, BIRC3, BIRC5, BIRC6,
BISPR, BIVM, BKGD, BLACAT1, BLCAP, BLM, BLMH, BLOC1S1, BLOC1S2, BLOC1S3, BLOC1S4, BLOC1S5, BLOC1S5-TXNDC5, BLOC1S6, BLTP1, BLTP2, BLTP3A, BLTP3B, BLTP3B-DT, BLVRA, BLVRB, BLZF1, BMAL1, BMERB1, BMF,
BMI1, BMP1, BMP2, BMP2K, BMP2K-DT, BMP4, BMP6, BMP7, BMP8A, BMP8B, BMPR1A, BMPR2, BMS1, BMS1P1, BMS1P4, BMS1P4-AGAP5, BNIP1, BNIP2, BNIP3, BNIP3L, BOD1, BOD1L1, BOLA1, BOLA3, BOLA3-DT,
BOP1, BORA, BORCS5, BORCS7, BORCS8, BPGM, BPHL, BPI, BPNT1, BPNT2, BPTF, BRAF, BRAP, BRAT1, BRCA1, BRCA2, BRCC3, BRD1, BRD10, BRD2, BRD3, BRD3OS, BRD4, BRD7, BRD8,
BRD9, BRF1, BRF2, BRI3, BRI3BP, BRICD5, BRIP1, BRIX1, BRK1, BRME1, BRMS1, BRMS1L, BROX, BRPF1, BRPF3, BRSK1, BRSK2, BRWD1, BRWD3, BSCL2, BSDC1, BSG, BSN, BSN-DT, BSND,
BST2, BSX, BTAF1, BTBD1, BTBD10, BTBD19, BTBD2, BTBD3, BTBD7, BTBD8, BTC, BTD, BTF3, BTF3L4, BTG1, BTG2, BTG2-DT, BTG3, BTG3-AS1, BTK, BTN2A2, BTN2A3P, BTN3A3, BTNL12P, BTNL9,
BTRC, BUB1, BUB1B, BUB3, BUD13, BUD13-DT, BUD23, BUD31, BX284668.6, BX322234.2, BX323046.1, BX539320.1, BYSL, BZW1, BZW1-AS1, BZW2, C10orf53, C10orf71, C10orf88, C10orf88B, C10orf95, C10orf95-AS1, C11orf21, C11orf24, C11orf58,
C11orf65, C11orf68, C11orf71, C11orf86, C11orf91, C11orf96, C11orf98, C12orf43, C12orf56, C12orf57, C12orf60, C12orf76, C14orf119, C14orf132, C14orf39, C14orf93, C15orf40, C15orf61, C15orf62, C16orf46, C16orf95, C16orf95-DT, C17orf100, C17orf113, C17orf114,
C17orf58, C17orf67, C17orf75, C18orf32, C18orf54, C19orf12, C19orf25, C19orf38, C19orf44, C19orf47, C19orf48P, C19orf53, C19orf67, C19orf73, C19orf81, C19orf84, C1D, C1GALT1, C1GALT1C1, C1GALT1C1L, C1orf105, C1orf116, C1orf122, C1orf159, C1orf174,
C1orf198, C1orf21, C1orf21-DT, C1orf210, C1orf220, C1orf35, C1orf50, C1orf52, C1orf54, C1orf56, C1orf74, C1QBP, C1QL1, C1QL4, C1QTNF1, C1QTNF1-AS1, C1QTNF6, C1QTNF8, C1R, C1RL, C1RL-AS1, C1S, C2, C20orf203, C20orf204,
C20orf96, C21orf58, C21orf91, C22orf23, C22orf39, C22orf46P, C2CD2, C2CD2L, C2CD3, C2CD4A, C2CD4C, C2CD5, C2orf15, C2orf42, C2orf68, C2orf69, C2orf69P1, C2orf76, C2orf92, C3, C3orf18, C3orf38, C3orf52, C3orf80, C3orf86P,
C4BPB, C4orf33, C4orf36, C4orf46, C5, C5AR1, C5AR2, C5orf15, C5orf22, C5orf24, C5orf34, C5orf47, C5orf52, C6orf120, C6orf136, C6orf47, C6orf52, C6orf62, C6orf89, C7orf25, C8G, C8orf33, C8orf44, C8orf58, C8orf76,
C8orf82, C8orf88, C9, C9orf163, C9orf43, C9orf78, C9orf85, CA1, CA11, CA12, CA13, CA5B, CA5BP1, CA8, CAAP1, CAB39, CAB39L, CABIN1, CABLES2, CABP1, CABP1-DT, CACFD1, CACHD1, CACNA1A, CACNA1F,
CACNA1H, CACNA2D2, CACNA2D4, CACNB1, CACNB2, CACNB3, CACNB4, CACNG2, CACTIN, CACTIN-AS1, CACUL1, CACYBP, CAD, CADM1, CADM4, CADPS2, CAGE1, CALB1, CALB2, CALCOCO1, CALCOCO2, CALHM3, CALHM5, CALM1, CALM2,
CALM3, CALML4, CALR, CALR3, CALU, CALY, CAMK1D, CAMK2A, CAMK2B, CAMK2D, CAMK2G, CAMK2N1, CAMK2N2, CAMK4, CAMKK1, CAMKK2, CAMKMT, CAMLG, CAMP, CAMSAP1, CAMSAP2, CAMSAP3, CAMTA1, CAMTA2, CAND1,
CAND2, CANT1, CANX, CAP1, CAP1P2, CAP2, CAPG, CAPN1, CAPN1-AS1, CAPN10, CAPN10-DT, CAPN12, CAPN14, CAPN15, CAPN2, CAPN5, CAPN6, CAPN7, CAPNS1, CAPRIN1, CAPRIN2, CAPS2, CAPZA1, CAPZA2, CAPZB,
CARD10, CARD11, CARD19, CARD8, CARD8-AS1, CARD9, CARF, CARHSP1, CARHSP1-DT, CARM1, CARMIL1, CARMIL2, CARMIL3, CARNMT1, CARS1, CARS2, CARTPT, CASC11, CASC2, CASC3, CASD1, CASK, CASKIN2, CASP10, CASP2,
CASP3, CASP6, CASP7, CASP8, CASP8AP2, CASP9, CASS4, CAST, CASTOR1, CASTOR2, CASTOR3P, CASZ1, CAT, CATIP, CATIP-AS1, CATSPER1, CATSPER2P1, CATSPERD, CATSPERG, CATSPERQ, CAV1, CAV2, CAV2-DT, CBARP, CBFA2T2,
CBFA2T3, CBFB, CBL, CBLB, CBLL1, CBLL1-AS1, CBLN1, CBLN3, CBR1, CBR3-AS1, CBR4, CBX1, CBX2, CBX3, CBX3P2, CBX4, CBX5, CBX6, CBX7, CBX8, CBY1, CC2D1A, CC2D1B, CC2D2A, CC2D2B,
CCAR1, CCAR2, CCBE1, CCDC102A, CCDC102B, CCDC106, CCDC107, CCDC110, CCDC112, CCDC116, CCDC117, CCDC12, CCDC121, CCDC124, CCDC125, CCDC126, CCDC127, CCDC13, CCDC134, CCDC136, CCDC137, CCDC137P1, CCDC138, CCDC14, CCDC141,
CCDC142, CCDC144CP, CCDC144NL, CCDC146, CCDC146-AS1, CCDC148, CCDC15, CCDC150, CCDC152, CCDC157, CCDC159, CCDC162P, CCDC163, CCDC167, CCDC169, CCDC169-SOHLH2, CCDC171, CCDC174, CCDC175, CCDC178, CCDC18, CCDC180, CCDC183, CCDC186, CCDC187,
CCDC190, CCDC191, CCDC192, CCDC22, CCDC24, CCDC25, CCDC28A, CCDC28A-AS1, CCDC28B, CCDC3, CCDC32, CCDC33, CCDC34, CCDC38, CCDC40, CCDC42, CCDC43, CCDC47, CCDC50, CCDC51, CCDC57, CCDC59, CCDC6, CCDC60, CCDC61,
CCDC66, CCDC69, CCDC7, CCDC70, CCDC71, CCDC71L, CCDC74A, CCDC77, CCDC78, CCDC8, CCDC80, CCDC82, CCDC83, CCDC85A, CCDC85C, CCDC86, CCDC88A, CCDC88B, CCDC88C, CCDC88C-DT, CCDC9, CCDC90B, CCDC91, CCDC92, CCDC92B,
CCDC93, CCDC97, CCDC9B, CCHCR1, CCKBR, CCL15, CCL19, CCL24, CCL27, CCM2, CCN1, CCN5, CCNA1, CCNA2, CCNB1, CCNB1IP1, CCNB3, CCNC, CCND1, CCND2, CCND2-AS1, CCND3, CCNDBP1, CCNE1, CCNE2,
CCNF, CCNG1, CCNG2, CCNH, CCNI, CCNJ, CCNJL, CCNK, CCNL1, CCNL2, CCNO, CCNO-DT, CCNQ, CCNT1, CCNT2, CCNY, CCNYL1, CCP110, CCPG1, CCR5AS, CCR7, CCRL2, CCSAP, CCSER2, CCT2,
CCT3, CCT4, CCT5, CCT6A, CCT6B, CCT6P1, CCT6P3, CCT7, CCT8, CCZ1, CCZ1B, CCZ1P1, CD101-AS1, CD151, CD164, CD164L2, CD19, CD22, CD24, CD27-AS1, CD276, CD2AP, CD2BP2, CD300LB, CD300LG,
CD302, CD320, CD33, CD34, CD37, CD3D, CD40, CD44, CD46, CD47, CD52, CD53, CD55, CD58, CD59, CD63, CD63-AS1, CD68, CD69, CD70, CD72, CD74, CD79B, CD80, CD81,
CD81-AS1, CD82, CD83, CD8A, CD9, CD99, CD99L2, CD99P1, CDADC1, CDAN1, CDC123, CDC14A, CDC14B, CDC16, CDC20, CDC20-DT, CDC20B, CDC23, CDC25A, CDC25B, CDC25C, CDC26, CDC27, CDC34, CDC37,
CDC37L1, CDC37L1-DT, CDC40, CDC42, CDC42BPA, CDC42BPB, CDC42BPG, CDC42EP1, CDC42EP2, CDC42EP3, CDC42EP4, CDC42EP5, CDC42SE1, CDC42SE2, CDC45, CDC50A, CDC5L, CDC6, CDC7, CDC73, CDCA2, CDCA3, CDCA4, CDCA5, CDCA7,
CDCA8, CDH1, CDH11, CDH13-AS2, CDH15, CDH17, CDH22, CDH23, CDH24, CDHR1, CDHR2, CDHR3, CDIN1, CDIP1, CDIPT, CDIPTOSP, CDK1, CDK10, CDK11A, CDK11B, CDK12, CDK13, CDK14, CDK15, CDK16,
CDK17, CDK18, CDK19, CDK2, CDK20, CDK2AP1, CDK2AP2, CDK3, CDK4, CDK5, CDK5R1, CDK5R2, CDK5RAP1, CDK5RAP2, CDK5RAP3, CDK6, CDK7, CDK8, CDK9, CDKL1, CDKL2, CDKL3, CDKL4, CDKL5, CDKN1A,
CDKN1B, CDKN1C, CDKN2A, CDKN2AIP, CDKN2C, CDKN2D, CDKN3, CDNF, CDON, CDR2, CDR2-DT, CDRT15P3, CDS1, CDS2, CDT1, CDV3, CDYL, CDYL-AS1, CDYL2, CEACAM1, CEACAM18, CEACAM19, CEACAM21, CEACAM7, CEBPA

Factor: VEZF1 (vascular endothelial zinc finger 1)
